histone binding
Homo sapiens, Harmonizome dataset GO Molecular Function Annotations 2015

Interacting selectively and non-covalently with a histone, any of a group of water-soluble proteins found in association with the DNA of plant and animal chromosomes. They are involved in the condensation and coiling of chromosomes during cell division and have also been implicated in nonspecific suppression of gene activity. (Gene Ontology, GO_0042393)

Link: http://amigo.geneontology.org/amigo/term/GO:0042393
Set type: molecular function

Genes (133):
AIRE ANP32B ANP32E APBB1 ASF1A ASF1B ATAD2 ATAD2B ATRX BAZ1B BAZ2A BCAS3 BRD1 BRD2 BRD3 BRD4 BRD7 BRD9 BRDT CARM1 CBX2 CBX4 CBX5 CBX7 CBX8
CD1D CDYL CDYL2 CHAF1B CHD1 CHD2 CHD5 CHD8 COPRS CTCFL CTSL CTSV DAXX DEK DNAAF10 DNAJC2 DPPA3 DTX3L GLYR1 H2AX H3-4 HINFP HJURP ING1 ING2
ING3 ING4 ING5 IPO7 IPO9 JAK2 KAT8 KDM4A KDM7A KMT2A L3MBTL1 L3MBTL2 LEF1 LOXL2 LRWD1 MCM2 MPHOSPH8 MSH6 MSL3 MTF2 MYSM1 NAP1L2 NASP NCAPD2 NCAPD3
NCAPG2 NOC2L NPM1 NPM2 PHF1 PHF13 PHF19 PHF2 PHF6 PHF8 PHIP PKN1 PRKCB PRMT6 PRMT7 PSME4 PYGO2 RAG1 RAG2 RBBP4 RBBP5 RCC1 RNF168 RNF20 RNF8
RRP8 RSF1 SART3 SET SFMBT1 SFMBT2 SGF29 SIRT1 SMARCA2 SMARCA4 SMARCA5 SNCA SPIN1 SUPT6H SUZ12 TAF1 TAF1L TBL1X TBL1XR1 TDRD3 TONSL TP53BP1 TRIM24 UHRF1 UHRF2
UIMC1 USP15 USP16 USP3 USP49 VRK1 WDTC1 ZMYND11
